# negative regulation of vascular associated smooth muscle cell differentiation (GO:1905064)

Organism: Homo sapiens
Source: miEAA, GO Annotations indirect mature

microRNAs (210):
hsa-miR-6730-5p, hsa-miR-218-5p, hsa-miR-519b-5p, hsa-miR-26b-5p, hsa-miR-519a-3p, hsa-miR-6814-5p, hsa-miR-6508-5p, hsa-miR-4310, hsa-miR-4755-5p, hsa-miR-185-5p, hsa-miR-5681a, hsa-miR-324-5p, hsa-miR-526a-5p, hsa-miR-522-5p, hsa-miR-6132, hsa-miR-1-3p, hsa-miR-514b-3p, hsa-miR-340-5p, hsa-miR-548m, hsa-miR-6826-3p, hsa-miR-548t-5p, hsa-miR-6506-5p, hsa-miR-5003-3p, hsa-let-7b-5p, hsa-miR-8067,
hsa-miR-4777-5p, hsa-miR-6836-5p, hsa-miR-548l, hsa-miR-320a-3p, hsa-miR-335-5p, hsa-miR-493-3p, hsa-miR-197-3p, hsa-miR-145-5p, hsa-let-7c-5p, hsa-let-7d-5p, hsa-miR-519b-3p, hsa-miR-6509-3p, hsa-miR-6880-5p, hsa-miR-4748, hsa-miR-548e-5p, hsa-miR-619-5p, hsa-miR-20b-3p, hsa-miR-3153, hsa-miR-204-5p, hsa-miR-195-5p, hsa-miR-196a-5p, hsa-miR-181b-5p, hsa-miR-6856-5p, hsa-miR-625-5p, hsa-miR-16-5p,
hsa-miR-4672, hsa-miR-3125, hsa-miR-21-5p, hsa-miR-3662, hsa-miR-548x-3p, hsa-miR-3124-3p, hsa-miR-7157-5p, hsa-miR-124-3p, hsa-let-7g-5p, hsa-miR-208a-3p, hsa-let-7e-5p, hsa-miR-5571-5p, hsa-miR-329-5p, hsa-miR-548n, hsa-miR-524-5p, hsa-miR-3977, hsa-miR-3179, hsa-miR-513b-3p, hsa-miR-29b-3p, hsa-miR-4716-3p, hsa-miR-7847-3p, hsa-miR-1976, hsa-miR-129-1-3p, hsa-miR-324-3p, hsa-miR-4464,
hsa-miR-5000-3p, hsa-miR-216a-5p, hsa-miR-499a-5p, hsa-miR-514a-3p, hsa-let-7i-5p, hsa-miR-1909-3p, hsa-miR-590-5p, hsa-miR-4747-5p, hsa-miR-519c-3p, hsa-miR-4804-3p, hsa-miR-548aq-3p, hsa-miR-129-5p, hsa-miR-603, hsa-miR-744-3p, hsa-miR-6722-3p, hsa-miR-6760-3p, hsa-miR-129-2-3p, hsa-miR-5197-3p, hsa-miR-6832-3p, hsa-miR-6758-5p, hsa-miR-103a-2-5p, hsa-miR-3154, hsa-miR-655-5p, hsa-miR-5582-3p, hsa-miR-6832-5p,
hsa-miR-4512, hsa-miR-4640-5p, hsa-miR-548c-3p, hsa-miR-548aj-3p, hsa-miR-623, hsa-miR-361-3p, hsa-miR-337-3p, hsa-miR-93-5p, hsa-miR-6747-3p, hsa-miR-6088, hsa-miR-6079, hsa-miR-184, hsa-miR-21-3p, hsa-miR-106a-5p, hsa-miR-1208, hsa-miR-10a-3p, hsa-miR-520c-5p, hsa-miR-518e-5p, hsa-miR-17-5p, hsa-miR-6778-3p, hsa-miR-20a-5p, hsa-miR-3941, hsa-miR-202-3p, hsa-miR-3689d, hsa-miR-363-5p,
hsa-miR-3658, hsa-miR-6727-3p, hsa-miR-5089-5p, hsa-miR-4700-3p, hsa-miR-5006-3p, hsa-miR-106b-5p, hsa-miR-451b, hsa-miR-3927-3p, hsa-miR-3122, hsa-miR-5579-3p, hsa-miR-3916, hsa-miR-519c-5p, hsa-miR-6733-5p, hsa-miR-330-3p, hsa-miR-6895-5p, hsa-miR-4763-5p, hsa-miR-6504-3p, hsa-miR-4458, hsa-miR-938, hsa-miR-548ae-3p, hsa-let-7a-5p, hsa-miR-6739-5p, hsa-miR-202-5p, hsa-miR-526b-5p, hsa-miR-7975,
hsa-miR-20b-5p, hsa-miR-211-5p, hsa-miR-143-3p, hsa-miR-548j-3p, hsa-miR-6851-5p, hsa-miR-15a-5p, hsa-miR-4720-3p, hsa-miR-519a-5p, hsa-miR-548ah-3p, hsa-miR-548az-5p, hsa-miR-4770, hsa-miR-93-3p, hsa-miR-548am-3p, hsa-miR-4436a, hsa-miR-1183, hsa-miR-6745, hsa-miR-4533, hsa-miR-3163, hsa-miR-98-5p, hsa-miR-3127-3p, hsa-miR-4436b-5p, hsa-miR-4722-3p, hsa-miR-4279, hsa-miR-520d-5p, hsa-miR-30a-3p,
hsa-miR-15b-5p, hsa-miR-9-5p, hsa-miR-519d-3p, hsa-miR-496, hsa-miR-518f-5p, hsa-let-7f-5p, hsa-miR-146b-3p, hsa-miR-4726-5p, hsa-miR-10b-5p, hsa-miR-6859-5p, hsa-miR-4671-5p, hsa-miR-466, hsa-miR-3202, hsa-miR-183-5p, hsa-miR-182-5p, hsa-miR-4500, hsa-miR-200a-3p, hsa-miR-5196-5p, hsa-miR-488-3p, hsa-miR-1304-3p, hsa-miR-4451, hsa-miR-6756-3p, hsa-miR-6885-3p, hsa-miR-150-5p, hsa-miR-5697,
hsa-miR-6831-5p, hsa-miR-526b-3p, hsa-miR-518d-5p, hsa-miR-523-5p, hsa-miR-6794-5p, hsa-miR-155-5p, hsa-miR-562, hsa-miR-489-3p, hsa-miR-8485, hsa-miR-3157-5p
